iModulon: SG5_sprB iModulon
Species: Salmonella enterica Typhimurium LT2
Database: iModulonDB, dataset core
Category: Uncharacterized
Method: independent component analysis of an RNA expression compendium
Expression variance explained: 0.28%

Member genes:
- pdhR (STM0151): transcriptional repressor for pyruvate dehydrogenase complex (GntR family) [Transcription]
- yaiV (STM0374): putative inner membrane protein [Signal transduction mechanisms]
- STM0538: putative outer membrane protein [Function unknown]
- STM0539: putative inner membrane protein
- ybcI (STM0540): putative membrane-bound metal-dependent hydrolases [Function unknown]
- STM0672: putative inner membrane protein
- slrP (STM0800): leucine-rich repeat protein [Function unknown]
- ybjD (STM0939): homology with RecF protein [Replication, recombination and repair]
- ycbW (STM1059): putative cytoplasmic protein [Cell cycle control, cell division, chromosome partitioning]
- ymdC (STM1148): putative phospholipase [Lipid transport and metabolism]
- STM1251: putative molecular chaperone (small heat shock protein) [Post-translational modification, protein turnover,and chaperones]
- mipA (STM1286): scaffolding protein for murein-synthesizing holoenzyme [Cell wall/membrane/envelope biogenesis]
- STM1287: arylsulfatase regulator [Energy production and conversion]
- selD (STM1297): selenophosphate synthase [Nucleotide transport and metabolism]
- pps (STM1349): phosphoenolpyruvate synthase [Coenzyme transport and metabolism]
- slyA (STM1444): MarR family transcriptional regulator for hemolysin [Transcription]
- nhoA (STM1582): putative arylamine N-acetyltransferase [Secondary metabolites biosynthesis, transport, and catabolism]
- galU (STM1752): glucose-1-phosphate uridylyltransferase [Cell wall/membrane/envelope biogenesis]
- lolB (STM1778): outer membrane lipoprotein [Cell wall/membrane/envelope biogenesis]
- minC (STM1814): cell division inhibitor [Cell cycle control, cell division, chromosome partitioning]
- minD (STM1815): cell division inhibitor [Cell cycle control, cell division, chromosome partitioning]
- minE (STM1816): cell division topological specificity factor [Cell cycle control, cell division, chromosome partitioning]
- STM1841: putative outer membrane or exported [Function unknown]
- wzzB (STM2079): regulator of length of O-antigen component of lipopolysaccharide chains [Cell wall/membrane/envelope biogenesis]
- sanA (STM2184): vancomycin sensitivity protein [Function unknown]
- b2145 (STM2185): putative inner membrane protein [Function unknown]
- dedD (STM2364): putative lipoprotein [Cell cycle control, cell division, chromosome partitioning]
- folC (STM2365): folylpolyglutamate synthase [Coenzyme transport and metabolism]
- yfdC (STM2393): putative transport [Inorganic ion transport and metabolism]
- ddg (STM2401): cold shock-induced palmitoleoyl transferase [Cell wall/membrane/envelope biogenesis]
- STM2453: putative cytoplasmic protein [Function unknown]
- STM2475: putative cytoplasmic protein
- ygaC (STM2801): putative cytoplasmic protein [Function unknown]
- sprB (STM2866): transcriptional regulator [Transcription]
- hilD (STM2875): regulatory helix-turn-helix proteins, araC family [Transcription]
- invF (STM2899): invasion protein [Transcription]
- iap (STM2936): aminopeptidase in alkaline phosphatase isozyme conversion [Function unknown]
- sopD (STM2945): secreted protein in the Sop family; transferred to eukaryotic cells [Transcription]
- ygdQ (STM3006): putative integral membrane transport protein [Inorganic ion transport and metabolism]
- mutY (STM3110): adenine DNA glycosylase [Replication, recombination and repair]
- STM3138: putative methyl-accepting chemotaxis protein [Cell motility]
- yghA (STM3157): putative oxidoreductase [Lipid transport and metabolism]
- yrbF (STM3313): putative ABC superfamily transport protein [Secondary metabolites biosynthesis, transport, and catabolism]
- pckA (STM3500): phosphoenolpyruvate carboxykinase [Nucleotide transport and metabolism]
- yhhT (STM3582): putative PerM family permease [Function unknown]
- cigR (STM3762): putative inner membrane protein [Function unknown]
- yidF (STM3803): putative cytoplasmic protein [Energy production and conversion]
- yjbJ (STM4240): putative cytoplasmic protein [Function unknown]
- yjcE (STM4269): putative CPA1 family Na:H transport protein [Inorganic ion transport and metabolism]
- nrdG (STM4451): anaerobic ribonucleotide reductase activating protein [Energy production and conversion]
- gpmB (STM4585): putative phosphoglyceromutase 2 [Carbohydrate transport and metabolism]
